# CEBPD HEPG2 HG19

Organism: Homo sapiens
Source: ChEA3, ENCODE ChIP-seq library
Content: genes bound by the factor in one ENCODE ChIP-seq experiment

Putative targets (1107):
RPL13A, UBFD1, DLST, MOB3A, ZNF253, PFN1, SEC23IP, TEX10, LSM7, RSRC2, RPL22L1, CITED2, EEF2, SIRT1, FBXO22, VPS25, PAIP2, OGDH, IPPK, U2SURP, SERPINB9, SEC22B, VWA8, ZMAT3, TSLIG3B,
ASGR1, HELQ, TINAGL1, AKIP1, POLR2L, TMEM65, HIF1AN, SPIDR, CCDC88A, PDCD5, FGA, ZNF207, ACTN4, F2, TM2D2, LMNA, FBXL20, NDUFAF4, SERINC1, KLHL12, PSMA6, CKS2, SMOX, FBXO31, PEX3,
LINC00467, TNFRSF1A, PHTF2, EID1, BDP1, ERCC3, EXD2, INO80B, ZNF346, HNRNPU, RGL2, CDK4, TXNDC17, YIF1B, AP1AR, RNF114, EDC4, ASB7, SLC25A17, HBP1, MAPK1, NID1, ZNF490, SNTB1, NAA50,
H2AX, DNAJC25-GNG10, ACTB, BRAP, POLR2D, VPS28, STOML2, CAGE1, MAP2K5, ELOVL2, MIR1908, ZNF296, COA5, SF3A3, ATXN2, MST1, MIR4741, ALKBH3, CCND1, SNRNP27, AHCYL1, ZNF646, SPHK1, PRKN, EEF1G,
ILK, TMEM186, LEMD2, LITATS1, RPL18, NAPA, ARF3, NUFIP2, PDF, CKLF-CMTM1, VTA1, TBC1D22A, TJAP1, THRAP3, WDR55, GDF15, VPS36, TUBGCP6, ZNF766, SMARCA1, TRAK2, NCAPH2, TMEM129, RAB8B, SLCO4A1,
EIF2B4, WASHC4, RPL5, UBE2D1, GLG1, GTF2H1, PPP1R8, AKR7A2, TM7SF2, DDX51, PRKAA2, ETF1, AFF4, RBM15B, BLTP3A, E4F1, PSMG3-AS1, CPNE1, PIP4K2B, SS18L2, RCC1, PNRC1, GSTZ1, POLR3E, FASTK,
EIF4EBP2, SLC66A2, ERLEC1, PPM1G, PSMD3, CISD1, SSBP1, RPS19BP1, LIPT1, ZNF503, CDC42, RSAD1, CBFA2T2, NOC2L, TACO1, STX18-AS1, AGA, AGFG2, YIPF3, HARS1, MPV17, KRCC1, EEPD1, EVA1B, DCP1A,
SEC14L1, PMS2, PREB, CXCL2, GPAA1, TIMP2, RBM12, GGPS1, RPL7A, NDUFS3, TRADD, SENP7, AFF1, PDP2, DHX35, DHCR24, POLDIP2, SAR1A, BDNF-AS, SLC2A8, LINC00921, HSD11B2, SNRPB2, SIX5, POMT2,
AP1G1, IARS1, NUP133, POLR2C, SAP30, LAPTM4A, TVP23B, PHLPP1, PRMT3, SNRNP200, EGLN2, NFRKB, CEBPZ, SESN2, TAF1D, KHSRP, CCDC121, CYRIB, COX18, HSP90AB1, ACP2, TRUB2, NOL10, MIR210HG, BCL3,
MAVS, UNC50, MRPL39, DMAP1, RC3H2, GNB1L, ORAI1, PDHX, PPP1R2, TDP1, TRAPPC6A, RANBP6, HLF, DRG2, GCN1, MRPL44, HDAC1, SLC35A5, CDADC1, HSF1, VCF1, FKRP, BAMBI, BAX, SLC39A14,
PACSIN2, CHD4, FANCB, LARS1, SDHA, ABHD12, CCDC85C, SLC39A3, PURPL, NME1-NME2, SPSB2, EPB41L2, MIR3917, SPNS1, LATS2, DHX34, SCN9A, HELB, GFOD2, SPG7, NELFCD, UBA3, POU2F1, YPEL3, NME1,
SLC19A2, RNF24, BUD13, CTF1, DISP1, PPP1R26, ATOX1, KLC1, XPO5, EXD3, NIFK, BRCA1, MIR22HG, ERGIC3, NISCH, WDR59, F7, LRRC59, ZNF526, MCL1, RPL41, CRK, SKP1, KBTBD4, ARHGEF28,
NOC3L, USP32, TAMM41, TNFRSF10D, SYNGR2, RPL36, ATF4, ARL5A, NSUN5, RBM34, BTG2, FAM117A, XBP1, ARHGAP33, H1-10, KDM5B, AGO1, EPHA2, SHPK, EFR3A, DHRS13, RPS3, ARL4D, CNOT4, H1-10-AS1,
SNHG6, MARS2, TENT2, KCNJ10, FCHO2, ZNF524, NTHL1, PEG3, CIAO1, CRTC1, ST3GAL5, SNHG11, LMAN2L, DNMT3B, LCMT1, TMEM179B, ATP5F1E, AGO3, RPL28, CDK5RAP1, ACAD10, SAP30L, ACBD6, MON1B, SPRYD4,
NDUFA7, ZNF747, ARFGAP1, MARCKSL1, RPL9, AMDHD2, SRSF5, ENTR1, POLR2B, RANBP1, ZFP36, LYSMD4, TMEM69, KIAA1191, ZNF23, SPOCK2, SLC13A5, TMEM222, MBD5, ESCO1, ZNF740, MTX2, KDM3A, BNIP3, LGR4,
SREK1, AARS1, CUL4A, PRMT7, SNX1, BAG3, POLE4, ZYX, GALE, HACD1, YES1, ZC3HAV1, ELOA, MYBBP1A, CHMP2A, INTS10, ERRFI1, STXBP3, RBSN, TRIM47, OLA1, ZER1, RAD54L, VEZF1, DGCR6L,
UGDH, MRPL20, DCUN1D5, SPATA20, RNF149, THADA, MIOS, ITGB1BP1, VSNL1, TTC4, KLHL25, DENND10P1, STK17B, CCT4, ZNF451, TSEN2, PSME1, ZNF800, NDUFS4, RBBP6, ACADSB, NDUFAF1, CDC42SE2, GNAI3, MRPL21,
RETREG2, MRPL28, SMURF2, ADAM28, NDUFA13, KARS1, RBBP8, RPL38, TMEM25, TMEM214, PFDN2, SPAG8, ADAM17, SUGP2, TFRC, RNFT1, FYN, ENTREP3, ZNF709, DENND10, MTFMT, MKNK2, SMC5, LPIN3, CTDSP1,
SMAP1, KCTD18, UBE2N, SGMS1, CCDC40, ILKAP, NMNAT1, RBPJ, ORMDL3, TRIM24, S100PBP, SELENOP, C3, ERBB3, MRPL12, CCNG2, RTN4, DTWD1, FEM1B, TIGD3, UBE2L3, MIR632, RACK1, SAP18, AMOTL2,
DHTKD1, PRPF38B, OPA1, PRKAA1, HMOX1, ACOT13, DRAM1, ZXDC, NXF1, NSMCE2, LRRC27, MYH7B, PIKFYVE, TRAPPC12, LARP1B, POFUT1, SLTM, ARHGEF18, RPPH1, SLC35A3, ATF7IP2, KDM4C, SLC38A2, ZMPSTE24, IFNGR1,
STRIP1, RNF6, SPPL2B, SMYD2, ASNSD1, AGMAT, DCTPP1, HYAL3, SPTY2D1, KIN, DYNC1LI1, MAML1, CNKSR3, SMG8, SMG7-AS1, FBXL8, TMEM219, NRM, THUMPD1, MNAT1, SNRPB, SLC25A13, PDCD7, TGM2, SIRT3,
SLC7A5P2, SEPHS2, DNTTIP1, YIPF2, NOP58, AAK1, ANKRD11, NR1H2, GFPT1, PET117, CSKMT, SLC25A5, KIAA0513, COQ9, DUSP1, SLC36A4, ZNF878, SAT1, RBM28, TMEM208, EIF4G2, LMAN1, SLC12A4, FARSA, GLTPD2,
FRA10AC1, MARCHF6, RPL24, SMIM26, SYNM, NARS1, TTC38, GOPC, RPAP1, TMEM14C, RARS1, ZFP14, NPHP1, TRIM25, PEDS1, CDC16, ZNF767P, MOCS2, ATP6V0A2, PITHD1, JRK, FCSK, BIRC6, BMS1P4, DPH5,
KHDC4, SPSB3, RGS5, WSB1, GMEB2, HDLBP, WDR82, PCYOX1, SCFD1, TMEM9, RNF166, PLK1, MIR4707, OAZ1, MSX1, HEY2, CCNG1, STK17A, STYXL1, STK38, VIRMA, FYRD1, PIGY, NPC1L1, RPS10,
GTPBP10, AGPAT5, PLRG1, ADPRS, PTGES2, ERCC5, LRCH3, MED23, UBA52, CEP68, GRIPAP1, TBCCD1, ECI1, COMMD1, XRCC2, SLC8B1, CCDC43, SLC9A8, FTH1, COMMD2, RAB2A, PNMA1, KBTBD7, USP39, TUFM,
DPY30, MED25, NAA20, ATG12, NDUFA12, WASHC5, RPAP2, SAR1B, TOP3B, FAM120B, SLC30A6, CNNM4, CTNNBIP1, KCNG3, OTUD7B, PLK4, STAT1, RPS6KB1, SURF6, ACOX1, MAPK1IP1L, ZDHHC4, RNF168, ATP5PD, NPHP3-AS1,
PPP2R5B, SEMA7A, ZNF621, CCNT1, GATD1, CEP20, NSL1, KRAS, CHDH, SPG21, NOM1, SNHG3, RBL1, COX7C, G2E3, MAGOH, ULK1, DUS1L, SNTB2, LRCH4, DLEU2, CYCS, UBA2, TUBA4A, FBXL6,
RPS14, THSD1P1, ELP3, NGRN, TMEM94, SLC25A33, ZNF552, CALM2, NDUFB6, POLH, MRPL30, OAT, ING5, CCDC7, TRMT10C, HEATR5B, DCTN5, ADAT2, RPL23A, BANP, NIT1, SLC5A9, ZNF773, OST4, SELENOW,
ARHGAP24, H2AC13, MAPK14, NOB1, ATP1B3, HSPBAP1, CREB3, SIL1, NUP35, ZNF770, CNPPD1, SNHG20, B4GALT7, ODF2, UBB, CKLF, GATB, VIL1, GAA, ENTPD6, GADD45A, CCAR2, IDI1, NCAPD3, MIR4519,
HNRNPH1, SAMM50, TFE3, LINC00313, POLR1E, DDHD1, MRPS30, HSPA9, LYZ, EPC1, GMDS, SNURF, ELF3, CHD2, RPL14, WDR48, UBE2F, ECE2, FASN, SGTA, NPB, AKAP7, TPX2, MRPS24, TRMT61B,
APPBP2, TMEM87B, PPP1R35, ABI2, ISG20, CYLD, SRD5A3, S100P, COQ5, JUP, WDFY1, SNAI1, NKIRAS1, TOB2P1, ZNF414, GALK2, GANAB, GADD45GIP1, RAD23A, FSCN1, RIDA, WDR24, BRF2, LGALS3BP, SP2,
ORC1, MON1A, UEVLD, WFDC3, OPN3, COX20, PABPC4, TMEM68, PLD2, TWF2, KIF11, SLC23A1, CARS1, NCSTN, ADSL, DGAT1, TOMM22, PBRM1, GADD45B, ANAPC1, GSTT1, MFAP3, TUFT1, ATP6V0A1, EIF2B1,
YARS2, CASC2, SPPL3, DZANK1, LTBR, POLG2, PPP1R3C, ADH5, RRP1B, OGT, FUS, FAF1, CYP2W1, BOLA3, AP4E1, ITGB1, ZNF512B, GPSM2, PSMG3, VTI1B, GPS2, EPN1, EME2, MOGAT3, RDX,
RPL31, C1GALT1, RPL3, HOMER2, SNN, RUFY2, CLTC, TMEM70, FGG, CUEDC1, GPX1, ZNF10, SLC7A11, TSNARE1, PIGL, PRKDC, AGPS, SLC25A3, HDDC3, ZYG11B, PBX2, PTCD1, USP30, GOT1, NOSIP,
TSC1, GGNBP2, DNAJC25, RRN3, TRAP1, UBR3, ZNF517, CNNM3, SLC7A5, RHBG, ERI1, RAB20, PGAM5, TTBK2, KCTD5, DDX21, CLEC16A, CALM1, ZIM2, RPS10-NUDT3, ZNF211, ULK3, NIPSNAP2, SMARCAD1, LIMA1,
UBE2F-SCLY, UBE2B, PXDC1, PTK2B, CCL20, EXOSC6, PLA2G15, CGGBP1, SNX17, ARMC6, TUT7, SLC45A4, CHD8, DCAF10, GGA2, CDKN2D, PHF14, DDX10, PEDS1-UBE2V1, MIPOL1, PTPN18, CUL2, FRG1BP, XPO7, ANTKMT,
CWC25, CAST, LRRC42, XRN1, RPS27, INO80B-WBP1, FASTKD4, ESRP2, CLDN1, R3HDM4, SNHG7, SLC7A6OS, COMMD4, CPSF6, NME6, RPS6, CCN2, PALB2, CNBP, D2HGDH, RPL13AP5, MPST, KLHL21, RPL19, VAC14,
KPNA2, SENP6, ZC3H12A, PLEKHM3, BOLA3-DT, FAM8A1, UBAP1, MRPS15, PTEN, REL-DT, PLD1, MTO1, TSEN15, GEMIN7, MTHFSD, PECR, WDR4, GPCPD1, RALGDS, FAHD2A, PKIG, XRCC5, TBP, ADSS1, ACTN1,
FAAH, GNAI2, PSMC3IP, LZTFL1, APRT, ZNF592, RRP7BP, PRDX3, BZW2, BRWD1, EIF5B, STEAP2, FAM114A2, TIMM44, PCSK9, DEXI, RAB11A, WASL, HEBP2, ASB3, MAN1A1, FAM131A, VTN, TGS1, ACTR2,
IPO7, R3HCC1, PRKCI, RPIA, RUNDC3A, TPCN2, NIPA2, LAP3, NUP98, HMBS, RHBDD2, PPP3CC, ACSF3, ZNF230, FBF1, PRKAG1, MSRB2, ZBTB11, CDC42SE1, RPS6KB2, HIGD1A, EIF4A1, INPP5A, DNAJB2, CCDC47,
RPL26, TMEM126A, TCF25, RAB28, MRPL36, POLD4, CCDC127, RNU12, COX8A, SCLT1, FBL, RHOT2, INTS5, LIN7C, ZNF440, PANK3, FOXO1, PGAP2, ZFPL1, ZSWIM1, SYN3, RWDD2A, CALR, PDCD2, MAPK7,
IMPDH2, DDX50, CATSPER2P1, PM20D2, EXOSC3, NOP2, AUP1, ABCB6, DGUOK, ECI2, SLC30A9, ZNF280A, CIAPIN1, OSBPL8, AJUBA, PHYH, ZC3HC1, SSB, EPS8, ROMO1, TMEM41A, EIF2AK4, TBCC, MATCAP1, RHPN1,
SACK1D, ADHFE1, FBXO21, FN3K, ANKRD40, CEBPB, BRMS1L, SARDH, RNF19A, ALDH3A2, NCOA3, EHD1, KLLN, UBE2K, APOA2, RPRD1B, COG8, DNAJC30, CCDC138, FARP2, ZFP36L2, RUFY1, EEF1AKMT2, NCOR1, OXNAD1,
CSGALNACT2, HEY1, PEG10, ASL, SNAPC5, TATDN3, SNRNP48, MDM4, DDX55, DSTYK, TAF15, MRPS31, C1QBP, PDIA3, SNHG12, PUS7, SLC35A1, CNP, JMJD4, MAP3K14, IL11RA, DHODH, MAGEF1, PPP1R15A, TUBB2A,
TPCN1, PSMG4, TWF1, PPP1CC, TXNDC11, RAB2B, ATP23
